Organism: Mus musculus
Source: TFLink, small- and large-scale evidence (part 5 of 6)

Targets, continued:
Krt27, Cep85l, Cd2, Fcer1a, Dthd1, Lsm10, Fermt3, Agxt, Pdzk1ip1, Rac3, Psmb11, Hoxc12, Cnot10, Sars1, C2cd2l, Rp9, Ttbk1, Rnf220, Mdfi, Cldn5, Gpr162, Krtap12-20, Wdfy4, Smyd1, Ppm1m,
Rfc5, Igkv10-95, Vmn1r232, Ddx39a, Gm10153, Tent5d, Sh3gl1, Myo1g, Apoa5, Hsd17b7, Gnb1l, Anp32a, Csta1, Frmd8, Vps4a, Fggy, Capn8, Timm8b, Nek2, Macf1, Sdc4, Nrp2, Tkt, Ppfibp1, Fam180a,
Kcnk2, Uaca, Gpr26, Tmem256, Cpap, Sdr16c6, Trmt10c, Pilrb1, Azin2, Entpd1, Gm9, Stk39, Ap2b1, Cnih1, Prop1, Mtarc2, Or11a4, Ctxn2, Sbpl, Anapc13, Zfp874b, Ncoa6, Dach1, Foxg1, 9230106D20Rik,
Tinagl1, Bola2, Coro1c, L1cam, Slit1, Lrrcc1, Or2bd2, Pcolce, Btbd1, Irf2, Msrb1, Ms4a2, Tbce, Vamp1, Garin5b, Gemin2, Tomm70a, Atg4d, Methig1, Fam53c, Fgf14, Blvra, Cep72, Casp14, Or5p68,
Nek1, Setd5, Ly6h, Zfp114, BC035947, 3110018I06Rik, Thra, Tnip2, Or10j2, Il1r1, Cdh23, Or7g32, Tspan17, Adam1a, Fscb, Cpe, Rnf14, Skic2, Cog5, Fam13b, Fdps, Hexim1, Ttc24, Ccdc83, Sox6,
Dlk2, Acap2, Fitm2, Gimap6, Ppp2r5b, Alkbh3, Ptpru, Gm15217, Kcnmb4, Fig4, Or10v1, Edn3, Fam240b, Cip2a, Lamtor1, Rsad1, Cecr2, Sfxn4, Csn1s2b, Cd82, Cib3, Atg9a, Snx9, Rsph10b, Bend6,
Nedd1, Zswim1, Mrpl46, Slc25a40, Lgsn, Psph, Gzmg, Agpat4, Mrgpra6, Nexmif, Or9q1, Npw, Cep104, Qars1, Kif1a, Dclk3, Manea, Rab6a, Uqcc5, Tnfrsf23, Ceacam16, Ccnjl, Smim3, Aasdhppt, Cndp2,
Zfp777, Or10d5, Ss18l1, Lim2, Ear6, Sacs, Or4c114, Ca8, Prl7a1, Pde5a, Abl1, Rab18, C2cd4a, Calm1, Zic5, Ift27, Ehd3, Mgat1, Skp1, Fyttd1, Msh2, Slk, Aen, Eif2b5, Htr5a,
Mical3, Pcdhb22, Pof1b, Dnah7b, Vps26a, Zfp248, Ldb3, Dnaja3, Lrch3, Catsperz, Nop10, Trim21, Pkmyt1, Samd13, Tmem200b, Dnajc27, Phgdh, Tmem74b, L3mbtl2, Foxk2, Lair1, Nup155, Elovl2, Arl6ip5, E2f1,
Mapkbp1, Gab3, Col27a1, Comtd1, Or8g2b, Loxhd1, Atp6v0e, Fgfr2, Lrrc20, Onecut2, Snx15, Sh3bp1, Cdca5, Nepn, Frmd7, Dmrt2, Map4, Lbp, Chrnb3, Abcg8, Tex261, Rnf7l, Rxfp4, Pcbp4, Dkc1,
Trim24, Gm10719, Taf13, Vps4b, Krtap28-10, Kdm4c, Zfp455, Hspb3, Opn3, Kdm3a, Pqbp1, Rsph3a, Nudt5, Ppp3ca, Gimap1, Gm20850, Spring1, Retnlg, Ankrd2, Zfp982, Tars1, Coa7, Rpgrip1l, Rab36, Coch,
Serpinb8, Ppil2, Slc2a8, Gpr55, Ccdc126, Prdm11, Mrgpre, Lrrc52, Spint2, Rdh8, Itgb2, Vmn1r29, Fcho1, Rdh13, Fbxo41, Tbx21, Xpo4, Zmynd11, Mgat2, Bloc1s2, Sco1, Slc4a1, Hsp90aa1, Phka1, Atrip,
Tek, Ndufaf4, Emp2, Abhd5, Dtx1, Zmym5, Serpinb3b, Mlph, Ct47, Slc28a3, Cd200, Cyp2u1, Phlpp1, Uba3, Fbxw2, Zfp617, Rnf225, Mgmt, Mefv, Or12e13, Ltv1, Gtpbp4, Tor2a, Sart3, Sart1,
Adipor1, Ckb, Or13a28, Nup160, Fnd3c2, Hsd17b11, Il17b, Orc1, Myl10, Pbk, Pole, Polr3b, Senp5, Gm10959, Vegfc, Tacr3, Eefsec, Lancl2, Sec14l1, Lig4, Arhgef5, Crip1, Crebzf, Zbtb8a, Tlr3,
Sec14l3, Gm11939, Phb1, Tbc1d19, Hrh3, Crk, Rnase10, Sack1h, Agt, Ptger2, Arpc1b, Pcbd2, Msi1, Zfp941, Ctso, Zdhhc1, Ctbp1, Sv2c, Lrg1, Ccl22, Tmem119, Elmod1, Or8g28, Pex10, Sharpin,
Gm5141, Ak9, Trio, Vmn1r8, Zcchc10, Cenpb, Bet1, Casp9, Cdh3, Ago1, Magea13, Smarca5, Rax, Gnb4, Fuom, Prim1, Surf1, Ighj2, Or10n1, Nedd8, Chrnb2, Lhfpl1, Krtap4-25, 3110001I22Rik, Nop53,
Dync2h1, Cypt12, Vmn1r59, Rpap3, Or1j16, 1500011B03Rik, Muc15, Mrgprb4, Stard9, Nutf2, Ccdc127, Mipep, Pdilt, Slc30a7, Vmn2r10, Tmem101, Prkce, Ranbp3, Vamp8, Hexd, Golga7b, Zpld2, Fermt1, Cpsf2, Ran,
Slc39a10, Pcdhgb5, Tshz1, Trmt44, Grin2c, Tmem265, Zfp873, Nemp1, Spem2, Ppp3r1, Als2, Evc, Stpg4, Batf3, Ccr9, Grin2b, Tas2r120, Arpc2, Cand1, Or5b94, Rbp1, Grn, Lrrc56, Zkscan5, Dnajb12,
Dera, Zfp719, Mmp11, Gspt2, Ik, Sptbn2, Or8g18, Nadk, Rpl29, Il20rb, Fuz, Zfp786, Fhip1a, Lactbl1, Trim6, Or52e3, Lamc3, Ptprb, Ighv6-6, Top1, Gm20683, Rb1, Spata22, Cfi, Rlbp1,
Triap1, Zfp977, Cnnm3, Cbln1, Dnm1l, Pierce2, Serinc1, Or6c74, Myd88, Pard6b, Gm12886, Slc12a4, Klrb1b, Grm8, Zbtb38, Nucb1, Zfp933, Sfr1, Pate6, Serpina5, AI987944, Abtb2, Zmynd10, Dmrt3, Smug1,
Slc9d1, Ubn1, Vmn1r160, Or1x2, Galntl6, Or5p76, Leprot, Hnrnpul2, Nebl, Ikzf4, Aars2, H2ac7, Brwd1, Arpp21, Kctd10, Hbs1l, Lhfpl4, Alox5ap, Gm17651, Scn1b, Krtap13, Pot1b, Acot9, Crppa, Leng8,
Vwa7, Or51a5, Or8b39, Zfp619, Plekho2, Rnf152, Naa30, Csnk2a1, Bbs5, Cstdc6, Ca12, Rab1b, Them5, Dcaf15, Gpr149, Calca, Ndufs1, Rer1, Nab1, Gpatch4, Exoc3, Fem1b, Qrfp, Or8b4, Eif2d,
Tfrc, Tm4sf20, Ttyh1, Chodl, Mesd, Tmem9b, Lrrc4, Fbxo5, Or8g23, Rbp3, Rbm26, Cd209d, Idh3b, Ift70a2, Pgap2, Nipal4, Ppp2r5d, Padi4, Fau, Zic1, Fam124a, Ebf2, Pomk, Brd10, Galnt18,
Pcdh15, Speer4e2, Slc6a17, Or5b98, Rnf19b, Pex1, Tmem88, Plpp7, Wdr6, Fbxw10, Nckap5, Mettl5, Kcnj3, Tmem43, Tmem161a, Gp9, Popdc3, Nup107, Entpd8, Hspb6, Ubr2, Gimap8, Dqx1, H2-M2, 2610021A01Rik,
Mapk14, Psmb1, Mamstr, Urad, Ap3s1, Meox1, Slc9a8, Ythdc1, Slc1a2, Cdan1, Rnf207, Cd19, Phf8, Adrb3, Myo1b, Zc3h12a, Gm10406, Ptprm, Snx16, Pdc, Trim60, Dip2b, Gm44503, Mims1, Syt13,
Cox7b, Mdh1, Tmem200a, Cd6, Ablim2, Tjp2, Cys1, Ighv1-62-2, Muc5ac, Ppp2r5a, Map3k8, Slc22a5, Oser1, Gadl1, Prr5, Sphkap, Dnaaf8, Cryaa, Slc6a1, Atg13, Nsmce1, Map3k19, Gm10715, Spdya, Rgs12,
Ebp, Serpinb2, Or10v9, Tmem11, Tnp2, Cbx5, AI182371, Sh3rf3, Ighm, Fbxo24, Capn1, Nrep, Mcat, Taar7d, Afg2a, 4930544G11Rik, Mau2, Fam241b, Cdin1, Coa5, Pinx1, Haghl, Spast, Hmgb3, Rsrc2,
Arcn1, Speer4b, Prdx3, Epb41l3, Or5d47, Gm28047, Ptger3, Cfap144, Slmap, Mmp14, Pcare, Ncbp2as2, Men1, Ginm1, Arl6ip4, Pcca, Vmn1r4, Tspan6, Syndig1, Myo7a, Or52b1, C4b, Zfp446, Adamts7, Gltpd2,
Kbtbd11, Miip, Kcna7, Ap2m1, Bid, Mtmr4, Dok5, Sirt4, Rab11fip4, Krtap7-1, Hps5, Col20a1, Rfesd, Gpr183, Chmp4b, Vmn1r23, Tmem14c, Muc1, Nfatc2ip, Enpp2, Agap3, Carinh, Spata21, Mx2, Nlrp2,
Nelfb, Trpm5, Ifi202b, Gm4952, Ly6a, Snta1, Cdkl4, Lpin1, Saa1, Fgf1, Zfp668, Gm2956, Slc22a19, Trav17, Antxr1, Or2g25, Sec63, Fam98b, Git2, Or8b53, Atp7a, Clcn2, Myg1, Prss2, Pdxdc1,
Chst7, Isoc2b, Rell2, Lrrtm3, Hps4, Alkal2, Phf2, Vps50, Rasl2-9, Amacr, Dlx1, Txndc9, Btbd2, Cnr1, Bltp1, Cimap3, Pigq, Casp2, Traj58, Cnot7, Fam167a, Pcolce2, Phc3, Ifi206, Mknk2,
Pitpnm3, Gm20538, Ptpre, Lce1g, Oprk1, Ddx18, Iqce, Itgb1, Ascl2, Tcf24, Ttyh3, Mtres1, Erp44, Pdcd11, Ppp1r12b, Cd8b1, Dmpk, Ptges3l, Pusl1, Gpr12, Ccs, Rap2c, Zfp606, Pnpla6, Or52a5,
Lrrc8a, Ccdc138, Acp5, Btn2a2, Speer1f, Gypa, Csnk1g2, Ube2b, Cenpt, Zfp326, Erbb3, Rnasel, Stk38l, Gm17349, Cpsf6, Cstf3, Or4a70, Tmsb15l, Cr2, Fhip2b, Jakmip2, Armc8, Spcs3, Mccc2, Ubxn4,
Mta1, Dcaf12, Dhx35, Polr2g, Ighv1-64, Styxl1, Ndufs5, Cdcp1, Ndst4, Septin2, Usp37, Krt78, Ttll6, Gm5431, Sergef, Rab3ip, Pbxip1, Zbtb8os, Myorg, Socs5, Adh1, Dnajb9, Slc13a5, Or5w16, Gtf2a1,
Bhmt2, Abcf3, Slc35a4, G6pdx, Trip4, Rubcn, Rdm1, St13, Zfp677, Dusp4, Mvb12a, Klhl21, Ubxn8, Or4p23, Gpd2, Mamdc2, Orm1, Rogdi, Rab35, Znhit6, Ighe, Ttc7, Or1e23, Rwdd1, Pmvk,
F930017D23Rik, Dctn2, Nin, Man1a2, Faap24, Csf2ra, Snx22, Vps36, Pin4, Mpz, Zbtb33, Chl1, Taf5l, Lins1, Rnf170, Traf7, D130052B06Rik, Hmgxb4, Hectd1, Chdh, Atp9b, Esm1, Gigyf1, Vmn1r83, Arhgap36,
Ccnd1, Ccdc157, Sema7a, Kdm5b, Igfbp2, Cep162, Mcee, Dync1i2, S1pr2, Zfp512b, Gm5111, Ldha, Pacrg, Elp6, Adam12, Kcnk13, Dclk2, Vps41, Hfm1, Folh1, Tigd2, Tmprss5, B9d1, Lsm11, Mycl,
Traj23, Pcsk6, Shb, Elovl4, Or3a1d, Cbln3, Zan, Synpo, Gm9955, Pitpnb, Cox7b2, Hrh2, Spata31, Gm38119, Uhrf1, Rtf2, Nlrc5, Hspa9, Kcnc1, Nbeal2, Nsun7, Ptp4a2, Tex16, Hsd11b2, Cidea,
Cxcr1, Hmbs, Or9i1b, Gpr6, Ppp1r8, Calcr, Vegfa, Nkx2-3, Defb34, Cabp7, Galnt10, Atg16l2, Il2ra, Rpl7l1, Acer1, Slc37a4, Eef1a1, Was, Dhrs2, Ggps1, Timm9, Setmar, 1600014C23Rik, Sycp3, Psme3ip1,
Rad54l, Trim8, Or2w3, Ciao2a, Lifr, Rnf151, Ext2, D930020B18Rik, Sppl2b, 1700129C05Rik, BC049762, Cd7, Nbas, Fbxl9, Trav9d-1, Cdipt, Mrpl2, Kiaa1522, Crygn, Prm3, Wdr91, Rapgef4, Tbx5, Sbf2, Hoxa4,
Prlhr, Atp8b5, Ap3s2, Dbndd1, Kcnk4, Sumo2, Or8u8, Tnnt1, Strada, E130116L18Rik, Tmem138, Arrb1, Lrrc23, Tmcc2, Irf8, Trim69, Rasgrp1, 4933428G20Rik, Slc15a3, Ctnnb1, Cpxm2, Zmat3, Btg2, Anxa5, Med7,
Tmem121b, Dad1, Tfip11, 9230109A22Rik, Mtpap, Tm4sf5, Tnfrsf21, Ace3, Nphp1, Xrcc4, St8sia3, Dnaaf10, Cdk2ap2, Magel2, Gdf7, Defb29, Traj3, Thbs4, Sfi1, Evx2, Tmem239, Casp12, Wdr72, Rnf208, Unc45b,
Plac8, Trgv1, Tmem109, Majin, Lysmd2, Mob4, Pcdhgb2, Sirt1, Vsig10, Rps3a1, Maoa, Acss1, Ndufv3, B630019K06Rik, Cripto, Gps1, Cdrt4, Rbbp8nl, Art3, Pawr, Fam234a, Micos10, Or10g3b, Ccdc15, Scn3b,
Idh1, Tdrd12, Ttc12, Baz1a, Smpd5, Or5ac16, Garem1, Ndufa13, Bcar3, Rnf141, Cdkn3, Grp, Pkd2l1, Enoph1, Catsperh, Hspe1, Apc, Or4a66, Cd38, Mcfd2, Krt12, Fam3a, Slc22a14, Tshb, Saxo5,
Cwf19l2, Vmn1r223, Skic3, Tspan11, Mphosph6, Gm9758, Krtap31-1, Icos, Pla2g12b, Dgcr2, Tmem100, Zfp282, Psmd4, Gpr84, Aacs, Spag4, Uckl1, Wnt10a, Lsmem1, Cops2, Avpr1b, Plk3, Lgi1, Cdv3, Hhla1,
Opa3, Drosha, Rap1b, Plekhg1, Ccnt2, Ccnq, Akr1c6, Tubb5, Miga2, Lats1, Sfrp5, Xrcc5, Plpp5, Siglec5, Endov, Entpd5, Rnase12, Sfswap, Rilp, Gjb2, Cul7, Tmem127, Lbr, Traj7, Spats1,
Sec31a, Dnttip1, Ski, Mis18bp1, Iqcj, Fgl2, Ccdc88b, Pomc, Tmc4, Stk11, Heca, Asgr2, Prr15l, Il1rn, Klhl5, Arhgap21, Arl2, Zfp536, Ppat, Otop1, Gm10203, Aldh6a1, Zswim5, Pla2g2e, Gins4,
Mpp1, Fra10ac1, Rictor, Commd3, Naxd, Comp, Pdhx, Or7g28, Ccdc148, Ripor3, Atf7ip2, Tmem126a, Fabp3, Rybp, Tmod4, Camk2d, Nup153, Gm14322, Usp6nl, Thpo, Edar, Scn9a, Ndrg1, Gpr88, Eef1a2,
Commd4, Tceal3, Sfxn2, Adra1d, Mars1, Gm4131, Tspan12, Aoc1l3, Tmem8b, Krtap10-31, Foxred2, Pcdhga8, Lhfpl7, Tnc, Ccdc92b, Or12e8, Smyd4, Epor, Bex3, Trim59, Fut2, Gm12117, Mboat4, Zc3h3, Tpgs2,
Klhl31, Zkscan16, Zar1, Eif3g, Pwwp4c, Prkch, Sppl2c, Necab3, Hmga1, Speer1d, Ltbr, Ccdc38, Zfp574, Mapt, Ugcg, Ino80e, Ly6g6d, Gm9945, Cops8, Gspt1, Nelfa, Myog, Xlr4b, Zfp385c, Utp14b,
Nnmt, Ccdc24, Rabgap1l, Lipt1, Glrx3, Pcdh17, Eme2, Taok1, Dctn1, Rpl36a, Riiad1, Gm28036, Abca5, Serf1, Obox8, Arhgdig, Kmt2e, Pfkfb4, Cdk1, Ttc22, Or4z4, Psd4, Cd59a, Tcf3, Rab5c,
Tesk2, Procr, Otogl, Nbdy, Dennd6b, Lonrf3, Serpina1b, Fhip2a, Il9, Or52b3, Rwdd3, Hapln2, Gm14325, Chit1, Swap70, Or5af2, Trit1, Rdh1, Unc13a, Apip, Zbp1, Abo, Or52e5, Cul3, Tmprss15,
Zfyve1, Psmf1, Tgfb2, 9130008F23Rik, Alg5, Gbx2, Oip5, Brip1, Ss18, Catsper3, Ear2, Mtrex, Slc35e3, Eif4g2, Gpr83, Adh4, 4930444P10Rik, Pih1d2, Mamld1, Anks1, Cryba2, Ears2, Gm1123, Avpi1, Klk1b11,
Vmn2r1, Spaca7b, Fbln7, Slc14a1, Slc38a3, St6galnac5, Galnt2, Ube2c, Cmpk2, Lancl3, Lypd4, Tnks2, Ssmem1, Irf6, Mvd, Fzd1, Slc25a3, Dse, Tmem196, Cped1, Glycam1, Sult6b2, Tdrd1, Card10, Clasp2,
Pdzph1, Mllt11, Crtc3, Kcng1, Casp16, Amy2a1, Mlxipl, Atp13a1, Gpx8, Smarce1, 2310003L06Rik, Srgap3, Pfpl, Tcam1, Ctdspl, Lipn, Gm12353, Ryr3, Fam114a1, Evi2b, Kat6a, Fgf21, Gm10217, Mark3, Hsd11b1,
Gpr180, Igkv3-9, Cd72, Dusp3, Maml1, Ntrk3, Thrsp, Igkv1-133, Itga7, Klhl32, Helz, Clp1, Tsfm, Gja5, Rab27b, Dnajb2, Tyrobp, Sp140, Ykt6, Sack1f, Cldn34a, Mrps26, Pjvk, Ndst1, Rpl27,
Zfr2, AW554918, Tmem41b, Ankrd52, Ippk, Hoxd12, Dap, Dok7, Gtf3c3, Fbxl17, Ccn5, Foxa1, Psmg4, Bach1, Fbxl5, Hsp90ab1, Naaladl1, Unc79, Gns, Paics, Stac3, Espnl, Nucb2, Vmn1r183, Eogt,
Gxylt1, Ndufb8, Sdk2, Mul1, Kctd11, Gabra1, Bpnt1, Tnfaip8l3, Fhit, Moxd1, Pde4a, Il22ra1, Arhgef11, Hbb-bs, Abcc4, Minpp1, Pgam1, Shisa6, Ctns, Wdr48, Phf19, Cntnap5a, Or7d11, Tlx3, Fnbp4,
Prxl2a, Mt1, Ppp1r35, Slc9a9, Creg1, Gm10964, Gucy2f, Abcb10, Or2w25, Kcnip4, Myo1d, Traj29, Aass, Ccser1, Slc34a1, Sell, Ltn1, Atp6v1h, Psma6, Accsl, Ccser2, Polr1e, Trim3, Aoc3, Dusp7,
Nrxn1, Galr2, Gm20671, Fmo1, Nherf2, Zfp708, Prss44, Lss, Rps15, Lca5, Or51a24, Myl1, Nupr2, Zswim8, Tgoln1, Klhl42, Immp2l, Scgb3a1, Fbxo31, Ifi209, 3830408C21Rik, Asb16, Hsd3b4, Fbxo21, Dcph1,
Wdr38, H2-M5, Nos3, Mapk4, Ypel3, Pex12, Cfap70, Nxnl1, Amph, Gtf2h4, Nwd2, Sdhb, Adipoq, Setbp1, Ubc, Or2y1, Tmem147, Abcb6, Rint1, Cdh10, Ap3d1, Ifi27, Stmn1, Zbtb26, Intu,
Sec23a, Ptpn5, Dusp13, G6pd2, Gprin3, H2bc3, Frzb, Dhx15, Retreg1, Ssna1, Sh3d19, Abcg2, Cdc42se1, Glt28d2, A730018C14Rik, Spata16, Tfdp1, Hdlbp, Letm2, Cnpy1, Ccr7, Nptx1, Zfp113, Prr29, Prpf8,
Tnfrsf11a, Mios, Naip6, Tbc1d22a, Rpe65, Cyp2b23, Strip1, Gpat4, Cstdc4, AB124611, Hprt1, Srp19, Txndc5, Or8g2, Carhsp1, Gm43302, Ptgs2, Mrpl9, Rnf122, Or2y6, Ncf2, Rxrg, Slc7a8, Pfn1, Zfp217,
Crtam, Moap1, Bfsp1, Rspry1, Klf2, Anxa11, Gm1587, Capn6, 1700056E22Rik, Gm2663, Vxn, D6Ertd527e, Abcf1, Gm10382, Rpl19, Muc6, Pank2, Mroh9, Brwd3, Cep192, H2ac12, Nat8, Lnx2, Mrpl38, Gtf2f2,
Sphk1, Slc17a1, 1700008P02Rik, Ruvbl1, Adck5, Nnat, Bcl2l1, Klc4, Prom2, Zfp287, Drc8, Napa, Skint8, Zbtb39, Ahcyl1, Rdh14, Wee2, Rmi2, Gpr25, Cbr2, Crybg3, Nkx1-2, Clec4g, Loxl4, 4833439L19Rik,
Utp15, Mcmbp, Sult2a4, Mtr, Mmel1, Gpr62, Ccnf, Tada3, Paip2, Ifi47, Zfp595, Ralgps2, Poc1a, Minar1, Ntaq1, Usp16, Rnf32, Ccdc169, Tmem135, Serpinb6c, Ptprt, Cdnf, Tmem132d, Lemd3, Prokr2,
Wdr82, Jrkl, Suz12, Tmc6, Yeats2, Chst11, Wbp2nl, Or5v1, Tnfaip8l1, Tmem132a, Or5t17, Prg3, Marchf5, Gm8113, Mvk, Itgbl1, Ildr2, Cyp1a2, Itgb6, Arid2, Appl2, Rgs19, Myh8, Pdxk, Pvr,
Slc13a3, Pgap6, Gm9925, Stox2, Slc3a2, Cntd1, Rps6ka1, Edc3, Col8a2, Tex38, Pfdn1, Or6c202, Enpp5, Rwdd4a, Gid8, Jakmip3, Tzmp1, Syne1, Igsf6, Smyd3, Inppl1, Ilf2, Cd70, Itgax, Nr1i2,
Gm3164, U2af1, Fam169a, Cdhr4, Col25a1, Maged1, Trav3-3, Crlf3, Vmn1r31, Or56a41, Lmntd1, Derl3, Gm14393, Noc2l, Emc10, Myo1a, Cfap119, Qsox2, Hephl1, Vill, Uros, Slc19a1, CK137956, Rere, Dusp16,
Flywch1, Crb2, Lmbr1, Nt5c3, Mtx1, Gcnt4, Tmem183a, Or12e1, Tmem258, Ctf1, Spg7, Vwa5b1, Bmal1, Arfgap1, Bcl9, Tyrp1, Lonp1, Piwil4, Trgj2, Arl3, Uts2b, Bhlhe41, Tpd52, Cps1, Trpm8,
Bnc1, Ndc80, Acbd7, Polb, Coq6, Il4ra, Pbdc1, Erg, Rufy4, Htr2a, Cdh6, Usp21, Klrg1, Pabir3, Usp40, Mtnd4l, Cd247, Wdr93, Zc3h6, Ranbp17, Ubn2, Slc25a32, Rad51ap1, Prss54, Acad10,
Kcnt1, Siglec15, H2-K1, Zmym6, Fbxo42, Cadps, Ccdc167, Traj4, Gna14, Terf2ip, Card14, Timm10, Tufm, Prmt5, Med19, Abr, Magoh, Kmo, Plppr5, Cope, Usp10, Tmem178b, Rad51, Or10ag58, Slco2a1,
Zscan20, Zfp472, Prdx2, Tbpl2, Cd99l2, Capns2, Zfp623, Or1ad1, Ncoa5, Rbm20, Kiz, Trpm3, Pabir1, Dapl1, Rpl4, Mpdz, Tmbim1, Unc13c, Tgfbr1, Cactin, Or52r1b, Aff4, Cpne2, Bcl11b, Nr2c2ap,
Abcc5, Rph3a, Ldah, Trim50, Uts2, Qng1, Ttf2, Fam149b, Tnnt3, Ccr3, Fancg, Zfp185, Taf5, Utp23, Gm29133, 9130230L23Rik, Lrrc18, Niban2, Asb14, Abca15, Aldoc, Plekhm3, Ucn2, Rprd1b, Atp6v1e2,
Il13ra2, Cyp4f37, Igkv6-14, Gsdma3, Or10ad1c, Baz2b, Plpbp, Mtnr1b, Morn5, Hilpda, Kbtbd6, A030005K14Rik, Rnf138, Wdr35, Zfp407, Spopl, Efcab7, Gdf1, Catsperd, Ptrh1, Ids, Slc45a1, Tmed11, Tcof1, Perp,
Igkv14-111, Gm11214, Pgm3, Bpifb9b, Actb, Ptpn2, BC051142, Ino80b, Zfp593, Mybl2, Mtg1, Cstf2t, Zcchc14, Arhgef7, Csgalnact2, Psme3, Sik3, Kdm5d, Hormad1, Nacad, Hmgb2, Ighv8-9, Pald1, Ifrd2, C1qc,
Ccr2, Zfp768, Gadd45g, Trav10d, Nif3l1, Scfd1, Ppp1r15a, Pja1, Cox6b1, Nkx2-1, Adnp, Ywhae, Prorp, Tchp, Coq9, Duxf3, Serpind1, Mtif2, Fdxacb1, Slc35e1, 2410137M14Rik, Ceacam9, Ptcd1, Mtf2, Mesp1,
Flot2, Trav8d-2, Krtap12-1, Uspl1, Tcf7l2, Kcnj10, Fan1, Cby1, Fsbp, Smg8, Alyref2, Ftcd, Slc5a10, Polr3c, Shroom2, Sf3a1, Dcpp2, Xbp1, Ifi213, Rsf1, Plcl1, Spry1, Ddx55, Tdrkh, Krt7,
Adamts4, Mpo, Aox3, Yrdc, Nat8f1, Zbtb22, Tomm20l, Pck2, Leprotl1, Apobec1, Ttll8, Tmc8, Pcp4l1, Eif1ad15, Sval1, Cyp2a12, Il17f, Dlat, Gm21863, Pomp, Ifnlr1, Myt1l, Insr, Nts, Zic4,
Vps11, Nup35, Neu3, Or8b55, Traj35, Dzip1l, Cadps2, Or1f12, Or2t26, Cfap57, Gm17662, Wfikkn2, Zfp560, Fam110c, Bsph2, Igkv3-12, Acadvl, Nr4a2, Mylk2, Cimip2a, Mrps25, Skor1, Mettl15, Rab9, Efcc1,
Atl1, Slco1b2, Mpl, Prok1, Ccdc51, Ube2l6, Slco1a5, Vmn2r81, Clcc1, Cnbd2, Pdgfrl, Nipbl, Gemin5, Usp20, Serpina3f, Dennd3, Cmah, Sbno1, Or6c75, Taco1, Lpar4, C8g, Otog, Zbtb16, N4bp3,
Slc25a39, Sema5b, Fancc, Abcc1, Myl6b, Haus2, Ptpn23, Pfkfb2, Pigu, Cyp2c55, Slc7a5, Pramel23, Aste1, Farsb, Sgtb, Nop16, Ifna6, Vmn2r83, Tmem70, Katna1, Angel2, Gm27235, Cldnd1, Slc2a12, Cwf19l1,
Mrgprf, Ube2q2, Gabrg2, Pou1f1, Ube2r2, Pex19, 2010109A12Rik, Scd3, Tesc, Nlrp10, Rpgr, Fubp3, Nkx2-9, Cfap69, Slc30a5, Plekha5, Trex2, Clk3, Etl4, Depdc1a, Trim30c, Echs1, Cage1, Pde6h, Lrrc59,
Tmem47, Col4a3, Lepr, Slc7a3, A2ml1, Trappc14, Ppm1l, Chst10, Tacc2, Tfcp2, Ogdh, Sult2b1, Cdkn2c, Sntb2, Vpreb1b, Spp2, Itga2, Fancd2os, Tnfsf8, Gm21731, Rarb, Lbhd1, Fem1c, Zbtb7c, Sdc1,
Mus81, Cuta, Kdm7a, Zdhhc18, Gan, 1700113H08Rik, Zfp451, Rb1cc1, Slc35e2, Or6x1, Ttl, U2af1l4, Map1b, Rhoc, Plag1, Or10q12, Smap2, Hivep3, Atad3a, Abcb7, Ndufaf2, Areg, Samd14, Hlcs, Gyg1,
Myo18b, Dnajc6, Dnah5, Glo1, Zfp949, Gna12, Insc, Prkca, Septin5, Mov10l1, Spats2l, Bace1, Fam216b, Edn2, Bmx, Smc1b, Cyyr1, Cnot6, Smco2, Herc4, Tax1bp3, Polk, Esp18, Gm11172, Nkap,
Rhno1, Stx17, Mmp16, Gm17019, Acad9, Or12d13, Nhlh2, Rhou, Gm28043, Pou3f1, Polr2e, Purg, Ccdc154, Bcl2l13, Mcm3ap, Khdc1c, Fam133b, Nphs1, Capn10, Slco1a6, Il18r1, Dipk1c, Sec22c, Gpnmb, Nefl,
Psg17, Ap5z1, Shroom3, Glt8d1, Tap1, Scamp4, Vrk1, Fzd10, Cstf2, Igkv8-21, Wnt7b, Skint3, Usp53, Fut4, Trav14d-3-dv8, Or52m1, Traj24, Ighv1-67, Mllt6, Rpn2, Cep44, Whamm, Lpcat3, Cc2d2a, Adsl,
Krt33b, Greb1l, Exosc4, Lgalslb, Sstr5, Snap25, Acbd4, Dcdc2a, Glis3, Plekhd1, Lin28b, Or51a43, Styx, Fen1, Rgs2, Ect2l, Chgb, Trim16, Gmfg, Zfp112, Itih2, Ncapg2, Zkscan8, Lipa, Bace2,
Ptges, Klf8, Trbc2, Ndrg2, Cry2, Zdhhc21, Klhl3, Usp48, Bzw2, Catspere2, Ppie, Cd274, Adamts20, Vat1l, Cox18, Rbmxl2, Prdm5, Lgr5, Izumo4, Mutyh, Lmbrd1, Klra3, Soat2, Hydin, Wdr55,
Defb47, Tmem221, Kcnip3, Cep170, Cfap210, Ikbkg, St3gal6, Igf2r, Or2ag18, Cspg4b, Or6b6, Pkp2, Gss, Sp4, Oog2, Srrt, Smad3, Atat1, Lpl, Zfp352, Hsd17b2, Prim2, Treml1, Slc7a9, Psg23,
Ercc6l2, Plce1, Ap1ar, Traip, Lrrc1, Kansl1, B4galt1, Nudcd2, Pik3cd, Rhd, Myrfl, Wipf3, Dab1, Myzap, Tmco4, Or10aa3, Tfam, Chchd6, Lilrb4a, Prelid3a, Pop5, Adrb2, Acot5, Rcn3, Hif1an,
Rad9a, Tmem233, Smtnl2, Snx11, Omt2a, R3hcc1l, Tut4, Gsto2, Depp1, Cxxc5, Exoc3l2, Or52z15, Itga11, Or51a10, Camk1d, Ppm1b, Armh3, Apool, Sptssa, Trpm1, Klra6, Knstrn, Vmn2r68, Or9a4, Ubl4a,
Zswim7, Krtap20-20, Bclaf1, Tlcd2, 4933408J17Rik, Apoa1, Stn1, Traj40, Cdc42bpa, Nsf, Gm42715, Ina, Itgb3bp, Nfe2l3, Hk3, Cfap206, Carnmt1, Or5an11, Fam3d, Psmd12, Mbd4, Or9g4, Prss36, Acot11, Cxcr3,
Dcaf10, Pura, Dhx8, Trbv19, Or5l14, Sstr3, Ocrl, Mylk3, Xkr9, Atp6v0a4, Zfp296, Selplg, Sycp2l, Slco4c1, Prr12, Zbtb7b, Ednrb, Nrarp, Zbtb25, Bptf, Podnl1, Nfkb2, Fxyd3, Pemt, Mief2,
Pamr1, Zpbp, Galntl5, Tcp11l1, Tdrd6, Tafa1, Trbj1-2, Kcna6, Tnrc6b, Clps, Slc25a13, Dlg1, Slc27a2, C1rl, Cygb, Nid2, Tatdn3, Dmrt1, Myh6, Pofut1, Tmed8, Lrp5, Gucy1b1, Pla2g2d, Mrps17,
Add3, Atp5f1e, Cdk12, Islr, Nosip, 1700006A11Rik, Rtn3, Trbv31, Gngt2, Ifit1bl1, Wtap, Ccdc39, Jagn1, Hsd17b14, Plekha8, Mak, Rfwd3, Hoxb9, Ccdc82, Pik3ca, Slc25a19, Slc4a4, Rbms3, Lrrc37, Cdh24,
Stk10, Nexn, Lama3, C1ql1, Clec12b, Hoxb6, Vmn1r18, Ormdl2, Virma, Casq1, Ighv1-7, Zfp599, Tex46, Taf1c, Stam2, Rora, Nolc1, Fpgs, Micu1, Tnrc6c, Rela, Xk, Ccdc63, Scgb1b30, Xlr4a,
Clec4a3, A930003A15Rik, Sirpb1b, Kcnma1, Mme, Smpd4, Pccb, Gm10912, Ilkap, Krt23, Tgfbi, Sulf2, Ubl7, Arhgef25, Zfp989, Mbnl1, Gm11034, Msn, Srms, Ddit4l, Khdc1a, Magi3, Bcs1l, Snrk, Aloxe3,
Lmna, Rcc1, Rfx2, Vmn1r12, Drd1, Ubqln5, Zmat5, Arhgap12, Slc22a16, Trdv5, Mpc1, Igsf23, Pip4k2c, Pik3r5, Irx3, Gtf2h1, Mmp12, Hook1, Smc3, Adamts1, Tubgcp2, 4933406P04Rik, Ifna11, Pfkm, Tsnaxip1,
Paqr6, Amt, Rbm4b, Mindy4, Zfp488, Or4c10b, Glp2r, Or52p2, Prob1, Polr2b, Pdha1, Kpna7, Cts3, Plekhs1, Sms, Dock1, Akap7, Gab2, Ccdc121rt3, Fgfr4, Zfp41, Washc3, Or2l5, Sema4c, Krt8,
Zfp36l2, Rab9b, Elp4, Prdm6, Epha2, Prr27, F930015N05Rik, Prss59, Map3k2, Top3b, Ppp2r2d, Krr1, Spon2, Gen1, Scimp, Dnajb4, Ybx3, Cltrn, Celsr2, Trmt5, Tbxas1, Pprc1, Fbxl6, Capn2, Arl8a,
Kank2, Smc2, Cby3, Slc38a10, Tagap, Olfm1, Dact3, Lrrc17, Tst, Gdpd4, Ooep, Medag, Clspn, Coasy, Stx2, Asb10, Nfix, Acaa1b, Hand1, Diras2, Tcf12, Gar1, Ark2c, Srcap, Akap9,
Rskr, Mrpl40, Or2b11, Cfap45, Pex11a, Mlec, Efs, Dhrs9, Ang5, Rfc2, Nova2, Nos1, Abhd16b, Bak1, Got2, Pak1, Fcgrt, Rabac1, Arhgef16, Rxrb, Kcnrg, Sohlh2, Akr1c18, Ipo11, Ap4m1,
Gatad1, C1d, Mrpl28, Csmd1, Vps13a, Pate4, Adar, Xpr1, Ybx2, Or5p51, 1700020N01Rik, Cyp3a11, Txk, Lars1, Nr2f6, Syt7, Ckap2l, Trim31, Gng13, Nanp, Epha3, Serbp1, Akt2, Ttc3, Cdc20,
Cyb5r2, Itga5, Gemin4, Tmprss11b, Nkx3-2, Or5ak20, Npas2, Ccl24, Gh, Il16, Ndufa5, Ckmt2, Kalrn, Ankrd44, Srf, Cyp2c23, Bmi1, Gm21981, Rpl3, Nlgn1, Ptpn14, Stx12, Plaa, Gm21103, Etfrf1,
Tgm4, Erich6b, Zfp212, Hsh2d, Rragc, G2e3, Vdr, Micall1, Igfbp1, Defb22, Snx18, Selenos, Pnck, Znhit2, Cdk9, Aggf1, Smtn, Spata9, Il1f10, Tmem106c, Slc48a1, Aldh3b3, Prrc2c, Slc8a2, Pfas,
Usp5, Tlx2, Dpp3, Atg14, Wnt9a, Ampd1, Cyp11b1, Kcnd3, Vegfd, Cfap74, Tfpt, Sh3tc2, Pmpcb, Zfp715, Ttc38, Cyhr1, Or10c1, Sobp, Tac4, Ints4, Rrp36, Gnrhr, D930048N14Rik, Insyn2b, Sptlc1,
Avp, Aqp11, Lnpk, Gvin1, Col10a1, Fcrlb, Ttc21a, Zbtb5, Neil3, Tlcd5, Mettl1, Cep55, Gm10717, Pmpca, Large1, Nradd, Kif21b, Cfap52, Kdg4, Tab1, Cabcoco1, Rgs7bp, Igkv1-35, Uxt, Simc1,
Mthfr, Radx, Arhgap19, Rpl24, Oscp1, Mbd2, Pif1, Prss55, Paip2b, Crcp, Dnajb1, Pabpc5, Midn, Morn3, Plxdc1, Rab15, Prpf6, Dusp5, Zc3h14, Ppm1f, Qdpr, Il6, Vcf1, Wdr53, Ermard,
Fitm1, M6pr, Ubald1, Atg101, Eml4, Hus1b, Gpr50, Ptpn4, Tnpo2, Arih1, Gng10, Cops9, Pycr1, Enc1, Cant1, Smim22, Camk2a, Tlr11, Popdc2, Pigo, Mpeg1, Gfm1, Ppp1r14a, 9430069I07Rik, Pde11a,
Mtrf1l, Or6n2, Or10j3b, Dcxr, Tmem130, Eif4e, Kdm1a, Afp, Ola1, Phf7, Mroh7, Gosr1, H2bc4, Eqtn, Efhd2, Polq, Rexo4, Zfp639, H2ac23, Magee1, Grk4, Csf2rb, Prkcz, Mapda, Vmn1r215,
Arf1, Dnajc10, Wdr11, Slc22a21, 9930111J21Rik2, Pip5kl1, Ermap, Zscan21, Gm6871, Drd4, Rnase9, Mgst2, Pi4k2b, Timm8a2, Camk2g, 1700020L13Rik, P3h4, Rbm15, Dpysl4, Snrpd2, Hgf, Rgs21, Plod1, Calhm3, Zfp110,
Tle1, Or2t29, Fv1, Iho1, 1810010H24Rik, Ccng1, Golga5, Abi2, Zdbf2, Bsnd, Cdon, Tnfrsf17, Spata6l, Adgra1, Col4a2, Eif3c, Gpx5, Drc5, Trbv17, Mrpl43, Zhx1, Atxn2, Cuedc1, Plek, Lpgat1,
Siglecl2, Hrh1, Tppp, Noa1, Wdr83, Gpr143, Adap2, Jam3, Vmn2r16, Limd2, Tbpl1, Atxn3, Mtln, Or10ak8, Slc18b1, Samd3, Eif1ad14, Sult1d1, Tas2r117, Adamts13, Robo3, Lyzl4, Gm3248, Ube2f, Cstf1,
Erlec1, Disp3, Fkbp5, Psmb2, Pik3r2, Tmem217, Poc1b, Aifm2, Cenpw, Emc9, Ptar1, Klhdc7b, Dnai4, AW551984, Myot, Zmym1, Garin1b, Trgj4, Snrpa, Armcx4, Syt6, Trbj2-3, Krtap5-21, Vmn1r212, Ipcef1,
Gpr35, Ccdc50, Gm4779, St3gal4, Dtwd1, Hacd4, Nova1, Scyl3, Chac1, Tespa1, Cibar2, Maf1, Tcl1, Nkx6-1, Sult2a5, Vmn2r108, Gm14412, Noazfp, Adam17, Haus4, Bcl2a1c, Metrnl, Zfp629, Arfgef3, Cntrl,
Eif6, Gngt1, Trav13-5, Plekhh1, 4930558K02Rik, Npbwr1, Or2ag15, Trbv13-2, Afg3l2, Zfp82, Sdf2, Racgap1, Naa20, Ghrh, Tiam2, Fam91a1, Mctp1, Scnm1, Helz2, Ggact, Zfp820, Ufsp1, Kif13b, Shld1, Rbsn,
Igkc, Npy, Manbal, Prss27, Prpf40b, Mfsd1, Gabpb1, Trmt9b, Tpsab1, Zfand2a, Pkp1, Hes1, Klf10, Plxna2, Erp29, Fgfr1, Pdxp, Mr1, 1700003F12Rik, Sprr5, Ttc39b, Slc17a9, Dbt, Arl13b, Rtkn2,
Gmeb1, Trav19, Bcr, Sec61b, Cdc42se2, Cerk, Igkj1, Csn1s1, Polr2j, Arpp19, Scarb1, Flt4, Gm21477, Tmem71, Zgrf1, Rrp1, B3gnt7, Gm26938, Pecam1, Nrsn2, Rpl12, Taf7l2, Ppwd1, Igkv3-7, Nckipsd,
Klhl33, Depdc5, Eef2, Gm13274, Ntn3, Phactr4, Cldn12, Prss33, Wls, Hepacam2, Ctps1, Zfhx2, Clec4a1, Barhl2, Ptrhd1, Taf1b, Serpina3a, Ly75, Ly9, Pcgf1, Hey2, Spata31d1e, Poglut2, Itga9, Ifi204,
Morc3, Nacc1, Txndc15, Rars2, Hexb, Chp1, Cyp4a14, Mrgprb2, Bbox1, Rgs9, Shisal2a, Ehmt1, Tnfrsf26, Cyria, Cog6, Tdp1, Tbc1d22b, Qrfpr, Art5, Ttf1, Or9s18, Svil, Aox1, Lin7b, Mcm8,
Zfp78, Ang2, Siah1a, Ldaf1, Rps6ka6, Pak4, Fndc4, Zrsr2, Acaca, Spaca7, Dnajc5g, 4930474N05Rik, Bahd1, Rhebl1, Frat1, Zcchc24, Sec14l2, Sit1, Zfp518a, Gnb1, Ggt7, Iglon5, Gm10428, Pdk1, Hal,
Or5b121, Syap1, Zfp938, Riox1, Depdc7, Crybb3, Nxpe2, Tcaf2, Kash5, Zfp397, Pacs1, Slf1, Zfp30, Plekhb2, Tppp3, Sack1e, Agpat3, Adgre1, Polr3d, Traj33, Mki67, Ecscr, Uri1, Asrgl1, Atp6v0d2,
Stom, Fbxl7, Iqcg, Cts8, Scn5a, Cuedc2, Spryd7, Unkl, Apol8, Lims2, Elf5, Adgrg5, Lrrc25, Eif5, Dao, Mfsd2b, Magix, Gm42957, Slc40a1, Ric1, Adgrg1, Wee1, P4hb, Sema3b, Spcs2,
Hrk, Zfp846, Naa16, Slc25a35, Gp6, Tox4, Pdcd7, Myh13, Pyroxd1, Ssc4d, Ano10, Supt20, Mtmr14, Or14c39, Knop1, Hcar1, Angpt4, Spmip9, Dok3, Mtfr2, Eef1akmt3, Slc5a11, Ly6m, Thsd7b, Tcaf1,
Gmppb, Hjv, Sh2d6, Kif20b, Lsm14a, Sycp2, Dbndd2, Capn9, Cldn10, Grm4, Lzts3, C130050O18Rik, Pdyn, Or8c15, Pramel1, Tsc22d3, Tubal3, Cbx7, Arsa, L3mbtl3, Ifna2, Obi1, Wdr37, Rbms1, Or13a18

Transcription factor: Spi1 (Spi-1 proto-oncogene)
